Organism: Homo sapiens
Source: Enrichr library PFOCR Pathways 2023
Set type: genes read from a pathway figure of a published paper
Resource: https://pfocr.wikipathways.org/

Genes (9):
- PPARGC1A (PPARG coactivator 1 alpha)
- IRF7 (interferon regulatory factor 7)
- STAT1 (signal transducer and activator of transcription 1)
- IRF9 (interferon regulatory factor 9)
- TLR7 (toll like receptor 7)
- STAT2 (signal transducer and activator of transcription 2)
- TLR4 (toll like receptor 4)
- RXRA (retinoid X receptor alpha)
- IRF3 (interferon regulatory factor 3)

Gene list: PMC3408345 F6
Study: PMC3408345
